# positive regulation of protein localization to cell cortex (GO:1904778)

Organism: Homo sapiens
Source: miEAA, GO Annotations indirect mature

microRNAs (121):
- hsa-miR-1908-3p
- hsa-miR-1229-3p
- hsa-miR-155-5p
- hsa-miR-342-3p
- hsa-miR-500b-3p
- hsa-miR-4704-3p
- hsa-miR-215-3p
- hsa-miR-5001-3p
- hsa-miR-891a-3p
- hsa-miR-5698
- hsa-miR-4727-5p
- hsa-miR-3135b
- hsa-miR-671-5p
- hsa-miR-6760-3p
- hsa-miR-196a-3p
- hsa-miR-423-5p
- hsa-miR-4466
- hsa-miR-6720-5p
- hsa-miR-544a
- hsa-miR-508-5p
- hsa-miR-7113-5p
- hsa-miR-4769-3p
- hsa-miR-335-5p
- hsa-miR-383-3p
- hsa-miR-3941
- hsa-miR-4474-5p
- hsa-miR-6821-5p
- hsa-miR-373-3p
- hsa-miR-6817-5p
- hsa-miR-4430
- hsa-miR-6738-3p
- hsa-miR-24-3p
- hsa-miR-3660
- hsa-miR-17-3p
- hsa-miR-1911-3p
- hsa-miR-34a-5p
- hsa-miR-5693
- hsa-miR-1299
- hsa-miR-320d
- hsa-miR-1268a
- hsa-miR-148b-3p
- hsa-miR-6499-3p
- hsa-miR-6128
- hsa-miR-1252-5p
- hsa-miR-4537
- hsa-miR-1208
- hsa-miR-143-5p
- hsa-miR-6854-5p
- hsa-miR-635
- hsa-miR-564
- hsa-miR-569
- hsa-miR-215-5p
- hsa-miR-323a-3p
- hsa-miR-186-5p
- hsa-miR-6773-3p
- hsa-miR-6779-3p
- hsa-miR-192-5p
- hsa-miR-6753-5p
- hsa-miR-4284
- hsa-miR-5687
- hsa-miR-877-3p
- hsa-miR-3065-3p
- hsa-miR-4672
- hsa-miR-103b
- hsa-miR-4453
- hsa-miR-466
- hsa-miR-409-5p
- hsa-miR-320b
- hsa-miR-4767
- hsa-miR-320a-3p
- hsa-miR-1292-3p
- hsa-miR-4793-3p
- hsa-miR-140-3p
- hsa-miR-6879-3p
- hsa-miR-1228-3p
- hsa-miR-875-3p
- hsa-miR-1-3p
- hsa-miR-378a-5p
- hsa-miR-32-3p
- hsa-miR-7112-5p
- hsa-miR-4526
- hsa-miR-331-3p
- hsa-miR-222-3p
- hsa-miR-1236-3p
- hsa-miR-7705
- hsa-miR-30a-5p
- hsa-miR-4252
- hsa-miR-211-3p
- hsa-miR-30d-5p
- hsa-miR-6079
- hsa-miR-320c
- hsa-miR-17-5p
- hsa-miR-329-3p
- hsa-miR-603
- hsa-miR-30c-5p
- hsa-miR-504-3p
- hsa-miR-155-3p
- hsa-miR-6774-5p
- hsa-miR-10a-5p
- hsa-miR-30e-5p
- hsa-miR-7112-3p
- hsa-miR-676-5p
- hsa-miR-4538
- hsa-miR-1268b
- hsa-miR-1972
- hsa-miR-4267
- hsa-miR-8485
- hsa-miR-4719
- hsa-miR-766-3p
- hsa-miR-9-3p
- hsa-miR-6721-5p
- hsa-miR-6816-3p
- hsa-miR-3652
- hsa-miR-6828-5p
- hsa-miR-362-3p
- hsa-miR-3685
- hsa-miR-122-5p
- hsa-miR-7703
- hsa-miR-30b-5p
- hsa-miR-4665-3p
- hsa-miR-675-5p
